epsilon dna polymerase complex
Homo sapiens, Harmonizome dataset COMPARTMENTS Text-mining Protein Localization Evidence Scores

A heterotetrameric DNA polymerase complex that catalyzes processive DNA synthesis in the absence of PCNA, but is further stimulated in the presence of PCNA. The complex contains a large catalytic subunit and three small subunits, and is best characterized in Saccharomyces, in which the subunits are named Pol2p, Dpb2p, Dpb3p, and Dpb4p. Some evidence suggests that DNA polymerase epsilon is the leading strand polymerase; it is also involved in nucleotide-excision repair and mismatch repair. (Gene Ontology, GO_0008622)

Set type: cellular component
Association: protein-cellular component associations from automated text-mining of biomedical literature
Measurement: association by text-mining

Genes (2):
DTYMK, LIG1
